microRNA set: 5-azacytidine (5-AzaC)
Species: Homo sapiens
Database: miEAA, SM2miR mature

microRNAs (8):
- hsa-miR-125b-5p
- hsa-miR-145-5p
- hsa-miR-17-5p
- hsa-miR-18a-5p
- hsa-miR-19a-3p
- hsa-miR-19b-3p
- hsa-miR-203a-3p
- hsa-miR-20a-5p
